Organism: Canis lupus familiaris
Source: Gene Ontology annotations
Aspect: molecular function
Evidence codes: IBA biological aspect of ancestor; IEA electronic annotation

Genes annotated directly (3):
- RANBP2 (RAN binding protein 2): enables, IBA; IEA
- RNF212 (ring finger protein 212): enables, IEA; IBA
- RNF212B (ring finger protein 212B): enables, IEA; IBA

Genes annotated directly: enables, IEA (4):
- NSMCE2
- PIAS2 (protein inhibitor of activated STAT 2)
- SUMO3 (small ubiquitin like modifier 3)
- TOPORS (TOP1 binding arginine/serine rich protein, E3 ubiquitin ligase)

Further genes annotated to more specific terms (11):
A0A8I3NL08, CBX4, MUL1, PIAS1, PIAS3, PIAS4, TRIM28, ZBED1, ZMIZ1, ZMIZ2, ZNF451

GO term: SUMO transferase activity
Catalysis of the transfer of SUMO from one protein to another via the reaction X-SUMO + Y = Y-SUMO + X, where both X-SUMO and Y-SUMO are covalent linkages.
Identifier: GO:0019789
Parent terms: is a ubiquitin-like protein transferase activity
Child terms with annotated genes: SUMO ligase activity (13)
